# PD132994

Organism: Homo sapiens
Source: Probes & Drugs

Targets (7):
- ADRB1 (adrenoceptor beta 1): cellular pActivity 6.78
- ADRB2 (adrenoceptor beta 2): cellular pActivity 7.74
- CHRM1 (cholinergic receptor muscarinic 1): biochemical pActivity 5.4
- CYP1A2 (cytochrome P450 family 1 subfamily A member 2): biochemical pActivity 5.3
- CYP2D6 (cytochrome P450 family 2 subfamily D member 6 (gene/pseudogene)): biochemical pActivity 5.1
- NFKB1 (nuclear factor kappa B subunit 1): biochemical pActivity 5.5
- TSHR (thyroid stimulating hormone receptor): biochemical pActivity 5.3
